GO term: negative regulation of phosphorylation
Species: Saccharomyces cerevisiae S288C
Database: Gene Ontology annotations
Description: Any process that stops, prevents or decreases the rate of addition of phosphate groups to a molecule.
Identifier: GO:0042326
Synonyms: down regulation of phosphorylation; down-regulation of phosphorylation; downregulation of phosphorylation
Parent terms: is a regulation of phosphorylation; is a negative regulation of phosphate metabolic process
Regulates: negatively regulates phosphorylation
Child terms with annotated genes: negative regulation of protein phosphorylation (8); negative regulation of kinase activity (4)
Aspect: biological process
Evidence codes: IDA direct assay; IGI genetic interaction; IMP mutant phenotype

Genes annotated directly (3):
- GAL80 (transcription regulator GAL80): involved in, IDA PMID:18957435
- GPB1 (Gpb1p): involved in, IGI with GPB2 PMID:16278446
- RAD53 (serine/threonine/tyrosine protein kinase RAD53): involved in, IMP (part of telomere maintenance in response to DNA damage) PMID:24130507

Further genes annotated to more specific terms (8):
CIP1, YIH1, GIR2, AHK1, TEF1, CDC6, NCE102, TEF2
